Hypothalamus (part 3 of 4)
Homo sapiens, Enrichr library Jensen TISSUES

Set type: genes or proteins expressed in a tissue or cell type
Resource: http://tissues.jensenlab.org/

Genes, continued:
DNAH3 BTD H4C9 SYT3 ORAI2 UBE2L6 CARNMT1 PCMTD1 CCNE2 ZBTB49 IGSF6 COQ7 MACIR TEP1 EI24 RPS2 APLN RANBP1 MMADHC HSPA8 SMC2 ANKS1B MAFF MMAB PARN
SLA GET1 FRAT1 CSHL1 AMIGO1 ORMDL1 MORN1 NSUN3 COL25A1 TBC1D15 CBX5 CGAS RTL10 SLC39A13 CYS1 L1CAM ZDHHC4 CALHM6 APOL6 WBP1 ZNF765 ZNF185 PPARG SLC25A19 TRPT1
POLR2F KRABD4 SEC24C CCDC157 SLC50A1 GFM1 ABTB3 IL12A CHODL RAB23 HS3ST1 LMTK1 ATG10 EBAG9 RSPH6A JAM2 MRPL39 CD83 XPO7 GBGT1 GABRA2 ARHGAP15 SCGB1C1 NDUFB7 RNF214
MFSD1 RPL35A ACVR2B SLF1 KLC2 MRPL53 STK3 TMEM141 HSPA1L AHCYL1 ANGPTL1 PGS1 PCSK6 L3MBTL2 GPATCH11 WWC1 DDX60 GAB1 PTGER3 ATP7A PKP2 AXIN1 SPRY4 PMP2 DIXDC1
RGP1 FN1 RETREG1 SLC25A13 IMPDH2 IER2 ULK4 MSI2 FADS1 B3GAT2 SP1 FUT9 ATP11B NBEAL1 RNASEH2A TRIR PFKM DNAJC5 BEND6 TBXAS1 CGGBP1 FAM153B ZNF708 ZMYND8 RIT2
NHEJ1 CPM MRPS18C ATE1 PCMT1 AMIGO2 SLCO6A1 SMG6 ABITRAM IQGAP2 MPRIP SOCS7 VPS53 ARRB2 CRB1 SPOCK2 TAGLN PSMB2 ICAM5 ANKZF1 RNF180 ZBED1 SLC35A2 KIAA1958 PIRT
CTDNEP1 RIMS1 MIDN ZNF343 CHAF1A MOB3B SURF6 MSN MAZ IQSEC3 TM2D3 RPP25 LDLRAD4 PRRT2 SETD9 MAP7D3 CNR1 OTUD7B CTTNBP2 PPP1R9A IRF2 ZNF169 SENP7 ATRNL1 TXNDC12
SYCP3 RNPEPL1 CCDC110 CNTN3 CCDC24 SGF29 VPS4A TNFSF10 INTS11 MRPL57 ST6GAL2 SLC6A1 COL1A1 SPATA6L DNAL4 EPHB6 ANXA4 TIMCC ZFP69 DMTN QSOX1 NFIL3 REXO4 ISM1 GNRHR
VAMP3 PLK2 LMBRD1 AGPAT3 RBM12B-AS1 TMEM35A LYSMD4 GREB1L SH2B1 NEK11 GCNA BUD31 PREP HPS3 RNF24 CDH8 DENND1C SORBS3 TBC1D25 UBA2 RALY ARPC1A GLRB TIMM8B PACRGL
BOLA3 SLC9D1 CEP131 PDCD6IP RWDD2B STAC2 FBXW9 NPR3 WDFY1 MID1 FAN1 SASH1 PIGM GTF3C3 PAM16 EOMES CYP26B1 CHST3 GP1BB CTSC ACVR1B GABBR2 CACNA2D2 MAU2 ALG2
TOMM7 TSR3 FXR1 SNRPB TRA2B TMEM43 PLEC RAB39B CRKL EXO5 SAE1 GOLGA7B FAM201A VAV1 PLCXD3 OSGEPL1 WDR26 STXBP3 VCY1B CYRIA MRPL28 TGM7 CPT1A SULT1A1 DDX55
LATS1 DAXX ZFAND4 CRYM METTL9 NR3C1 DAZAP2 IQCJ ATG7 MAPKBP1 PODN SUGP2 POLL TYRP1 CLDN15 GASK1B NFATC2IP RPS18 CST3 LTA4H ABHD12 TBCD FARP2 ODC1 ME1
FZD4 MACROD2 S100A3 CFAP90 VPS25 BFSP1 DLG5 CHD8 BLOC1S6 SPEG TRIM23 MGA HBS1L OSBPL1A SMIM20 SDF4 PDGFRA DUSP7 PTK2B NUP35 SLC27A4 HSDL2 EARS2 RNF112 HPN
PSMC3 LGMN POLR2B SLFN11 LRRC34 SPSB3 DCAF12 SRRM2 SMPD4 RALB ANKRD10 ACTA1 LAS1L NOAZFP ITGB3 MSMP KCNB1 ZNF549 RNF146 AP5S1 TDP1 TBCCD1 UBXN11 SZRD1 ZCCHC7
SF3B1 URB2 PON3 CFAP70 MT1G SAFB RAMAC RTBDN H2BC15 DIPK2A DNAAF5 MAMSTR RERG CD163L1 UBQLN1 DOK6 YTHDF1 TRIM47 NDUFV1 PLPPR5 MALT1 ROCK2 COMT TMT1B NEURL1B
SLC25A22 PAF1 KLF2 POLR2C CEP170B MS4A7 SIDT2 SLITRK2 CLCN6 CBLN2 KCNG4 SPON2 ADAM9 LRRC57 TGOLN2 NCAPD3 KIF20B PABPC1L2B RXYLT1 ZIK1 RAB11B KNOP1 POLR3F ZNF559 GTF2B
ZNF627 CRIP2 TEX26 FBXO34 TFCP2 SLC25A3 EIF2AK1 ARHGAP29 ZNF112 RNPC3 GIPC2 GNS DLEU2L TRMT61B SNAPC1 GRIA3 FGFR1 RAB10 FXN WNT10B ITPKB SPIN3 TUBG2 PIGZ AIG1
SEMA5A CDK10 ACBD4 MOGS PID1 RABL3 GNG3 RDH13 ARL8A PTCHD3 HNMT CXorf38 C6orf62 SHC3 KCNJ5 CMIP KHDRBS2 CHD2 TTF1 SLC25A47 DYRK4 FAM163A C6orf52 FLI1 GTF2E1
NEIL1 IPO7 DSCR4 PARS2 RUBCN CTTN CBX8 SPRYD4 SCN3A CLPP PEX5L SHTN1 EYA1 TRIM41 TUSC1 CYB5D2 KIF27 STRBP VDAC2 NCBP3 ZNF764 NNAT SFT2D2 BUD13 RHOBTB1
RAB11A CALM2 NOTCH2NLA CNNM4 DIMT1 PSKH1 GNPDA2 RTL8B FMNL2 TMED2 SLC32A1 DLG2 LIMA1 ERCC1 LAMB4 SBF1 FRZB MEPE RCOR2 GAPVD1 TAF4 CATSPERE TMEM145 POLR2I TRAPPC12
MIA2 MOGAT3 PDZRN4 LGI4 CLEC2D CNTNAP4 ELP5 SLC6A6 KDM7A EED LMBRD2 PRDM16 RPL8 CCDC66 CFAP276 EMILIN1 ACTR3B RBM38 GLB1L2 POLR1B RTCB LSM12 ROBO1 ALS2 SPART
HERC2 ATP1B2 CCDC7 BRAP KPNA2 WDR75 INTS5 ABCC1 PLEKHJ1 ACAT2 ENOX1 NCAM2 PPP2R1B QTRT2 COL1A2 CDC6 DICER1 PALD1 EAF2 EVPL MCM9 CLVS1 ZNF416 KHDRBS3 PHB1
NNMT HDGFL2 GRM3 DENND4C C1QTNF1 ZNF100 DHX35 G3BP2 CYLD ZNF592 C19orf44 DPP9 PDK1 RAB29 DOCK3 PRIMPOL HBG2 SHISA5 OTUD1 WTAP ZNF385A TMEM92 ARL10 CHSY1 PTPRZ1
EIF4A2 PROX1 NFIX AP4B1 PCYT2 PWP1 FSD1L ZNF438 ARSK PPIB ACVRL1 SOX15 PCBP4 PELI1 TMEM67 ZDHHC23 GK FBXO33 SPTBN1 AKAP1 KIF13A POM121 TPM3 UTP3 EXTL2
RNASE4 NXPH2 DDX46 MBOAT2 AMMECR1 DYNC1I1 GLUL CACNB3 DNAJC27 DDX39B BBS1 RMP64 THEMIS2 RNF7 C1orf115 FAM177A1 S1PR1 RCOR3 NOP58 CANX KIAA1755 POLD2 ZNF630 NEFH ZNF584
TRAF6 ZNF593 POFUT2 DRC4 BCL9L IP6K2 ANKFY1 ATP5PD BTAF1 PTPN4 RC3H2 CACNA1D TMEM208 TMEM170B SPG21 TBC1D14 MAP3K9 WIF1 FBN1 SCRT1 PRELID1 CPNE1 TM9SF3 ATF7IP2 PRM1
IGF2BP3 SLC18B1 SATB2 ATPAF1 EEPD1 IL13RA1 PKIB SLC24A2 ATP6V1A CDH6 TENM2 RCC2 VPS52 UVSSA NGFR ACYP2 LGALS3 LCA5 ZFP36L1 MIA3 PMS2 ARMH4 NUCLEOLIN USB1 SPIRE2
TMEM63A FCAR SNX32 KITLG BCORL1 UHRF2 PDE1A TCN2 NCBP2 DNAJA3 GABRA1 CA10 FBP2 CYP4F11 YY1AP1 ATRN ZNF471 AIFM2 JAKMIP2 ERBB4 MAML2 ABHD2 BDNF ZNF461 ZC3H12B
SLC46A3 TLN2 FHOD3 TBC1D8B GLO1 TNNT2 BACE2 TK2 BMPER OTUD6B FHAD1 C3orf38 MYPOP HDAC11 NRG3 NIPAL3 TPX2 HSPA12B CD248 IRF8 POR BCAP29 PTPRE GLUD1 B4GALT3
PCLO SSNA1 RPL3 KRAS FUNDC2 WHRN H2AZ2 INPP5E PDZD2 DYM FLOT1 IL7 SPATA7 SHISAL2B FILIP1L PDE4A SLC7A1 NEFM GLRX WWOX MAGT1 RNASE3 IGF1 ZNF491 SHPK
SCRN1 APBB3 GALNT11 PLXNC1 SOCS5 PIK3AP1 ZNF219 MYNN CCDC138 COX16 FGD1 PRKD2 GEN1 SEPTIN3 TMEM234 LEO1 MED13L CPT1C AMOT RTN4RL2 EEF1A2 DCAF16 PATL1 LRRIQ3 DRC3
TMEM147 IDI1 PXMP2 ERCC4 TCF15 ANGEL1 SCARB1 PLSCR4 MALSU1 ZNF771 CADPS MYO1F IMPG2 ST8SIA3 ARL6IP1 PSMD8 SOD1 ZIM3 NKAPD1 TUT4 CCDC117 DENND2D DAZAP1 VPS28 STEEP1
ATP1A1 CRTC1 ZNF692 SIMC1 TIPARP HAUS6 TAS2R3 KHSRP PGF H2BC5 SPDYA ZYX YES1 EMP2 PDZD9 DCAF10 SSPN APPL2 HINFP SUPT5H NPB SH3KBP1 RAB5IF NT5DC2 KRTCAP2
EFCAB6 TECPR2 ICMT SPEF2 RBM25 C1QB ASL TNRC6A LRRTM3 REPS2 DIRAS2 ZC3H3 PCGF3 PYGO1 ZFTRAF1 NR4A1 PIGG DUSP10 CIB1 ZNF501 ZNF844 DLAT RNF169 RPS11 NID2
ANKS1A STIMATE-MUSTN1 SSH2 EXOSC2 UBE2E1 PRR14L DMXL2 FITM2 FAS UBQLN2 PXMP4 ARID4B SRCIN1 XRCC4 STAB2 CABIN1 BBOF1 ATG14 LRRTM2 PLCH2 COL18A1 STARD3 SPATA13 TBCK ZNF781
CCDC120 DNAJC14 FMNL3 ATP5PO CEP104 SCNN1A PNRC1 MAGI1 CA11 CADM4 THOC7 PITPNB WDR41 ZNF197 MPHOSPH10 CPNE4 MRPL21 CASP9 P2RX7 OCLN PTER CD93 TWSG1 USP30 CDK5R2
AGL ITPR2 HNRNPF ZNF143 NTAQ1 GNB1 GTF2I WDR24 TRIM2 TM4SF1 CPB2 TCAP STAB1 FGL2 ZNF107 LIF DIDO1 MCHR1 MYLIP ZNF431 ZNF214 CALN1 RELA RNF38 MTIF2
CGN GRK4 TMEM140 ZNF263 REEP3 TNKS2 RAB1A SLC35A5 AHSA2P NTMT1 PSMB4 ABI1 KCNIP3 CHTOP MARCHF8 PPP1CC FAM3D YWHAH ZNF224 ATP6AP1 ZNF677 DCAF4 FAM174B ZNF791 DCTPP1
ZNF528 CREBBP PHRF1 NCF2 CHAF1B POLR2D MAP3K11 TTC13 ATL3 HNRNPH2 CD300A TRIM27 OSBP PCDHB12 SPCS2 CBLB MRPL27 TOGARAM1 PHTF2 ICE1 AKAP10 ACAP3 UQCRQ KRTAP4-7 NLGN4Y
PTPN23 HEY2 HDGFL3 PHLDB1 BLVRB CREBL2 TEX10 EOGT CHRDL1 RAB34 CHPT1 PAOX ERCC2 FAM219A PGAP3 BRD1 TCTN2 B3GNT7 OSTC NIPAL2 B3GALT6 NTRK2 TMSB4X RMI2 IL20RA
MTMR10 ANKRD50 ERO1A KBTBD6 NUBPL RNF144A IFNGR1 GOLGA8K DRC12 XPC PTPN21 CCL2 MMD2 METTL8 RIPOR3 ZNF71 MYD88 MTMR14 WDR53 ITPA GRIA2 PDE7B CUL4A MAD2L1 SOWAHC
SYTL5 EAPP KLHL11 LRRFIP2 LOH12CR2 RBM17 GAREM2 MRPS18A PTRHD1 MYL6B LPIN1 CCDC28A SMARCA2 SLC16A3 ATP1B3 UNC79 CCDC13 SOX2 DCTN1 TEX261 RPS4X PROCA1 STK39 DPY19L3 PSMA1
NDUFAF4 OSBPL2 ADAR RPL6 TOP2B MDH2 PRRX2 CRADD AKAP13 CFAP300 WNT5A ERC1 CD74 POPDC3 RPS20 DUSP6 DDX10 ZNF211 SMAD9 ZNF831 DCK AASDH INE1 SNAI2 NIPAL1
ENO1 LCP2 SLC12A4 PCDH9 PCYOX1L ADAP2 ZNF274 ENAH SRPK2 SMIM14 NUDCD2 AACS ABCD2 SMARCB1 TCF3 ERGIC2 AOX1 ZDHHC19 OMG NR1D2 ARL6IP5 NOSTRIN HIVEP3 IRAK1 ATP13A5
TRAPPC3 SMARCC2 C5 DCHS2 CDH4 IL1R1 DIAPH2 LYRM9 IQGAP1 ATP13A1 AURKC NUBP1 PLA2G12A ETNK1 RNPEP ARF5 CARD8 SKA2 B4GALT4 LRP2 SPTBN4 BCLAF3 PSME3IP1 PTPRN2 COX5B
AIDA PORCN ZNF513 LIPJ AC145212 ARRDC2 FUCA1 FEZ2 WASHC4 TMX4 HINT2 SCAF4 TGFB1 ENTR1 KLK1 GABRE MAPKAPK2 SIK2 CHSY3 SP110 POGLUT1 MIS18BP1 GUCA2A MT-ND6 ZNF540
ZNF419 CCDC180 ZNF117 MYDGF RNF167 RNF111 ISY1 RRP1B SLC26A11 RWDD4 TATDN1 ISOC1 SLC25A5 HMGB3 IAH1 MAP9 RTTN ALDH7A1 NSRP1 ZNF805 XRCC2 TBCEL MAP10 DHX29 MYO18A
NIBAN1 PSMA5 GALNTL5 MORC3 RAB9A U2SURP RAB3GAP2 FAM149B1 CCDC191 ZNF786 TRAP1 ZBTB11 CYB561 YWHAE ATP6AP2 FAM217B GUSB SLC25A39 NHLRC2 DNAH11 EIF3D FBXL7 NIPA2 PET117 DKC1
ATXN1L CLK1 EFTUD2 ARHGAP45 SMS GALNT16 AK7 TCEA2 SHISA7 TM9SF2 GBA1 MSH2 PFN2 BRD7 CAPN7 CDC42BPB DRAXIN RSRC1 MGST3 ERLIN1 TOX PPP4R1 CDC5L SLC38A10 RRP15
EDNRB CEBPG C11ORF48 TYK2 TM2D2 SULT1B1 RPS19 MED15 SEMA3D HSPD1 SAP30L UBE2E3 TAFA5 CHEK2 ADGRA3 ATF5 MRPS16 SCIMP ZIC3 GAB4 CAPN2 ZFYVE28 DNAJC24 PCDHB16 ADD3
ZNF304 CSTPP1 PAN3 SSTR1 GCLC EEA1 SP3 HPCAL1 VCP LAMTOR4 FERMT1 BTF3L4 PSPH ZNF534 PSEN2 ARHGAP26 EVA1C DUS2 HHATL MAP4K4 HSPH1 FECH PRKCQ STYK1 YKT6
ZPR1 MYOM2 PIP5K1A XAGE2 HLCS RFC1 FNDC3A CNP APLP2 MASTL TLCD3A ZNF22-AS1 SYT10 NETO2 RPL12 IDH3A ASNS NETO1 EMC3 PSMD12 TRIB2 TRA2A PPP3R1 GOLM1 GPR101
EVI5L PCDH17 ZNF605 PYGO2 COMMD10 ZBTB7B CMC1 SLC5A11 DPAGT1 PHF1 IST1 TCFL5 PIBF1 ZNF182 ZNF670 RPGR APOBEC3C JADE2 CYBC1 CYP4F12 ZNF256 MAP3K2 DIP2C XAF1 ZNF84
SCN9A DPH3 ZNF417 ZNF782 IGSF1 MPZ MACF1 ARRB1 PRKCSH CYP27A1 MSH3 CENATAC ALDH1B1 NHLRC1 ZNF502 ADAT1 NR2F1 ATP8A1 SSBP4 ELMO1 CCDC167 EPSTI1 PBDC1 ICAM1 DAPK1
COA1 ATXN7L2 RNF157 DAP3 SEMA6D NOP14 MSANTD4 ATXN1 GPR27 KLHDC9 KLHL22 YIF1B C1orf87 UQCC1 NR4A3 SOCS3 ELK4 ZFYVE16 SMNDC1 RHD AWAT1 KIF3B TGDS CNOT7 PEMT
TRMT11 SUMO2 SRM REX1BD ARMC3 CTBS MUM1 DNM3 ZNF780A CECR2 RHOQ MRPS7 GRAMD1C ACTL6A ZNF785 ZXDA ERC2 LRP11 CENPH NUFIP2 MLL4 DAB2 INVS NUS1 HSD17B1
PDIA3 COQ9 NUP62 SUSD1 CTBP1 GPSM2 LEMD3 GANAB ZDHHC11 SLC11A1 TADA2B CEP164 TJAP1 PSME1 CCDC86 PTPRO PLN CFAP44 PODXL2 WDR74 SMG9 RAB5C C14orf119 ZNF799 KCMF1
LCORL SPTSSB GNA13 SUPT7L FNIP2 PDLIM3 ALAS1 SERPINB9 LEPR CHI3L1 NME9 GPX1 TSLIG2 ANKRD54 PPP1R11 UBAC2 H6PD COX6B1 CD8B ZNF14 NUP50 GPR65 CNN1 KRT5 GPX7
PRMT3 SLC26A7 NATD1 DNAJC6 IER5 BEND4 CFAP47 PPP4C PDE5A PELO TAL1 ACO2 ZNF354C RBM6 PCSK7 COPE CFH RPL23A MOK NDUFC2 DNTTIP2 LCMT1 HLA-A SAMD12 LTBR
CHN2 PITRM1 CTXN1 CDC42EP4 NCLN GALNT13 SOAT1 TM6SF1 MASP2 WDR13 VAMP7 NDUFB2 LYPD1 ASRGL1 MACROD1 MFRP AMOTL2 NAPEPLD MUS81 ANKRD6 BORCS7 TMOD1 RNF212 TP53TG5 TMEM168
NKTR MRAP2 DTX3L AFF2 HTR2A JHY NUP62CL MRPS25 POU6F1 HYDIN EEF2 MED17 SEC24D DAW1 ZNF599 BIN2 SLC10A1 ARHGEF2 SSBP2 EGF VSIG4 FIBP RASSF8 LRRC42 SPAG7
PARP4 SLC30A5 RGS7BP GRM7 RNFT1 JPT1 H2BC6 PSMB3 SERF2 ELOVL4 PPM1K VAPB ANXA11 LMNTD1 FJX1 UQCC4 VAMP8 CCR5 PPIG POLA2 R3HCC1 TOM1L1 SAMD1 LSM1 HCN2
CPOX XKR8 MFAP4 BLOC1S1 ESD S100A4 TAGAP PPFIA3 SMG8 TAF8 TOMM22 SETD3 CNOT10 PRKAG2 F3 CHMP3 IGSF8 IL6ST GCH1 MRPS9 ING1 C5orf34 BBC3 ZBED4 TMEM9B
C21orf91 DOCK8 EEIG2 CLDN1 SKIC2 ILF2 SLC14A1 CD59 B3GNT1 MRPL33 L3MBTL4 GATAD2A CCDC82 TLCD5 KCNJ6 DHX8 POLD3 MYOT CCT3 GDPD2 RNF14 METTL2B S100A16 PIGK PPP2R3A
ARHGAP33 WDPCP MEF2C PRKAR2B IFITM3 CTDSPL ROR2 CBS VPS16 ZCCHC2 HUWE1 PDE1B GSTZ1 PAQR4 STYXL2 SOS2 HSPB6 CEP20 HERC4 RUSC2 SSX2IP SMIM29 NBAS CCT5 SUSD5
CCDC73 RILPL2 TRUB2 ERCC3 LAMC1 MORC4 GRIN2D TKFC GALNT2 IL22RA2 UBE2S MYH7 GRAMD1B GPC4 TRIM37 NDUFA11 MRPS35 PPP1R18 ADCY5 IGFBP7 GTPBP4 GEM HNRNPD RASSF2 MAPKAPK3
CHCHD3 ZHX2 BKGD HRAS TXNDC5 MAPRE1 FBXL19 YRDC GRIA4 CDK12 MAGEE2 RANBP10 CARD6 GPBP1L1 ACAD8 GID4 ZC3H13 KDM2B TNFAIP1 MAT2A RIC8B NOVA1 ZC3H10 ANK2 CHD5
EZR ZNF777 CARM1 RAB11FIP5 MTRF1L RAMP1 TRERF1 INPP4B GOLGA4 AASDHPPT SSTR2 LAPTM4A CTSF SLC29A3 AGGF1 MAN1B1 CHRNB1 SLC30A3 SCML1 PIANP HERC6 PIP TBC1D9B NCBP1 CFAP53
CRTAC1 TCP1 ORMDL2 ZNF30 CELF4 TUB RPGRIP1L REPS1 PAK5 STAG1 PNKD UBOX5 PGRMC2 SEMA3C POC1B YAP1 PLEK ZNF713 ATG13 POP1 LITAF RGS20 FAIM2 TMEM184B PPCS
BCL10 NDFIP2 ARHGAP21 G3BP1 CEP85L PTMS GAA XRCC6 TMEM260 INCA1 PPDPF IL27RA LCOR SPMIP6 CLNS1A FAM228B ZNF714 IL10RB UBB LRBA RTL5 HAT1 EML4 CHMP2A TAPBP
PLEKHG5 MAP3K7CL GAK ST7L DDX17 MYSM1 SLIRP GLI3 TRMT10B ADGRG1 LGALSL DDX39A FAM133B ACTG1 FLVCR1 IL18R1 TMCC1 DMGDH FCGR2A RASGRF2 ATP5F1C CYP39A1 LRRC73 IGSF5 TRIM24
WASHC3 MCC DYNLT3 PROCR NAT9 DBNL MCTP2 INHBB WDR5B DUSP19 ASB1 ARHGAP22 ELL3 MTFMT EHD4 TCTN3 KRABD5 SHKBP1 RGS22 SECISBP2L SLC24A4 RAD9A TDG KLHDC8A DYSF
ABLIM1 EFR3B ARHGAP35 SUMF1 SLC25A43 FXYD3 B4GALT5 ASB8 ABR EIF5A2 CDHR3 RSBN1L DEPDC4 SNRPD2 STX8 IVD AKAP8L ZCCHC24 MGAT5B SHROOM2 RBPMS AGAP2 NBPF3 HMGCLL1 MEST
SEC11A METTL18 RBM43 B3GALNT1 ZNF654 RHOG CDIPT IFI35 NDC1 UBE2T HSF2BP CKMT1A ACSBG1 PPP1R26 UBE2J1 TRIOBP AMT DAAM1 NCKIPSD APRT EPHA6 ATOSB PAGE3 SIAE GALNT12
CCPG1 RHOV CEP15 IFIH1 LMOD3 TK1 SFR1 ARID5B IPPK FAM222A RPAP1 SNX3 TPRKB XPNPEP1 STX17 DMD NEURL4 CHRAC1 CSF2RA TMPPE ZNRF3 NCAM1 EXOSC5 CNEP1R1 TNK2
MTHFD2L TTF2 CC2D1A PRPF3 NDUFB1 KREMEN1 CYTH3 GPRIN1 RABL2B MIGA1 AP1AR RTL8A COL6A2 NUDT1 EZH1 IFT140 H3-5 RABEPK GGA1 MCM6 VPS50 CACNG4 ASAP3 NDUFB8 MDH1B
SLC36A1 PSMA3 RPP14 SMU1 ZBTB37 MAPK4 SEC61G POLR1G GCA ADRA2A ZNF44 RPL10A ATMIN LAP3 SNX16 EML2 POLR3C PRDM15 ROPN1L GNA14 MKNK1 GNG2 NACA TMSB10 PROKR2
ARHGEF25 SUPT4H1 RADIL TGIF2 SURF2 NSG1 XPR1 UNC119B EFNA4-EFNA3 NAPA KIF21A BRI3BP DDAH1 FBXL18 TMEM164 TIGD4 SLC30A6 UBA5 MED26 ARHGEF18 INSM2 PDK3 LTBP3 NAA38 NUP42
KCNA1 MSL3 BBX AP2A2 UBA6 KATNAL1 ZBTB24 SCD GPS2 OGFR ZSCAN9 FOLR1 RNF121 DNAJB2 PBXIP1 TMA16 SLC16A7 ACTN2 MRPL35 EFCAB11 SLC2A3 RDX OLA1 ARF3 S100P
HSF1 FAM168A DGAT2L6 PHF23 SUMO3 HS2ST1 C3orf62 HNRNPA3 P2RX4 ATP2B3 TCF25 GPM6A CLTB EGR3 SDHAF4 SHPRH PSMC2 ZNF155 AGTPBP1 TMEM196 LIN7B MAP3K1 UPK3B TSPAN12 RNF19A
SPATA16 STIM1 STOML1 RHCE MIIP UBAP2L PHACTR4 FASTKD2 IL1B MRPL23 PTGR3 ZNF445 EIF2AK3 DVL3 IFIT1 ZNF691 HCCS ATP9B OSBPL11 PDCL2 HNRNPA2B1 BGN SNX4 ALPK1 ELP2
PLA2G7 RAP2A GPN1 ATP6V1E1 LNX2 SCRIB VCAM1 SIGLEC7 SLC38A9 STK16 SHD ISG20L2 PRCC FXYD1 ABTB1 CXXC5 EZH2 VAT1L ANK1 FOXJ3 DNAJA1 ZDHHC5 PSD2 KLHL15 TELO2
CCNY ZDHHC9 ZSWIM8 KCNC4 BEND5 SHE TTL SORBS2 MPV17 TIPE2 TMEM256 LIN52 KIF5C LRATD2 RAB8B SAXO6 MINDY2 SLC60A2 NTPCR IKBKB SCP2 FPGS MYO6 ARLN UBR7
PCBP3 MRPL52 MYG1 CARTPT SYNJ2 TRIAP1 ANK3 PPP2R5E CACNA1B CHD3 WDR45 THBS3 MARCHF2 PHACTR2 REPIN1 PCF11 KRT18 ANOS1 TOM1 SIVA1 ANTXR2 FRRS1L WSB1 EFCAB10 RANGAP1
DHRS13 CCNG2 FASTKD4 COG3 TMEM74B TFE3 TFF1 MLST8 MS4A8 RAD54L2 NME1-NME2 ZNF552 BIN3 NR1H4 RPL39 WIPF3 LRRC75A DHRS7 NTSR2 CEP85 SNAPC2 MGST2 ZNF621 CBR3 ZFYVE19
NDUFA3 TINF2 NPEPPS ABRACL GBP1 GATM TBC1D2 SUPT20H FLRT2 RABGAP1 CNDP2 ANP32B CNIH3 GRID1 GPR158 BTBD6 ZNF672 CSK SLC25A20 EML1 GOLGA6L1 PCGF1 HS3ST5 STX10 USP25
HGSNAT DNAJC10 BLOC1S5 PRPF38A PLXDC2 CLDN11 ZNF830 BPTF TUBA1A PRRG4 GPR12 SETD1B MED4 DAZ2 FN3K INPP5B HES1 MAP1LC3A AGA FAM193A FIGNL1 PPP2R3C GNPNAT1 NACC2 TRAPPC9
WRNIP1 MPEG1 SLC66A2 DLX5 TUBB4A CUL4B SAAL1 PDCL3 CD40 NSF GPC6 STXBP1 KIAA0513 PDE4DIP AMMECR1L RHEB EDN3 ITPR3 CHID1 CIART LUC7L3 TJP1 HSPA4 MRPS14 UNC13C
EXOC3 CLEC11A TMEM62 SAMD9 CYP4F3 RIMKLA SGTA NAP1L5 KCNH1 NAV3 KLF7 CHRD AUTS2 DUSP23 H2BC11 MYC TBC1D31 HPSE SETDB2 HACD3 RPE HEPACAM RPL37A MTMR6 STX5
ZZEF1 DCUN1D2 DEAF1 RBM15B ZDHHC21 PLA2G4C RMND1 TXNRD2 NT5DC3 CHCHD4 ALDH1A2 PCBP1 CENPS-CORT GPR85 LINC02693 LUM MIEN1 ZNF746 MKRN1 ZXDB SLC25A29 SIPA1L1 CCDC57 ANKS6 VDAC1
MARS1 PRKCG PGBD4 ZNF292 ZDHHC16 SMARCE1 EPS15L1 PIK3R4 LIMS2 CAMKMT MRPL9 WDR36 ZNF331 RPSA2 CDKAL1 PPP1R42 CNOT9 RNF39 GTF2A1 TSPYL4 ASS1 LARP1 ZFC3H1 ZMYM6 DNMT3A
RPS5 RPL34 CPVL SHARPIN SNAP29 QSER1 ACTMAP ZNF836 SYPL1 PCK2 MAP2K6 SERF1B SNAPIN TLR4 EGFL8 QTRT1 CNOT3 MRPL12 HPS5 HSBP1L1 MDGA2 PRDX5 GINS3 CES4A DHRSX
PROSER1 RBM3 OLFML3 MUL1 FNBP4 WDR20 SULT4A1 RBMXL3 DOCK10 UCMA SYNGR1 DBP PYCR2 UBLCP1 TMEM68 NONO PCDHGC4 ETV1 STAR LSM7 ARHGEF1 UBE2D1 NEUROD2 ASPHD1 GCN1
GDI1 TRH ATP6V0A1 VGLL3 AGRN COMMD6 RUNX2 MRPL54 SACS TIPRL PACS1 SNX7 CWF19L2 SV2C GRB2 SURF1 AGMAT AOC1 HNRNPUL2 DENND5A PARP14 MGAT4C CENPF GPLD1 KLF12
MEF2A SRPRA BHLHE40 C8orf48 DEDD SCARB2 ZMAT1 AGO2 AIF1L PRELID3B LRATD1 PSMG3 GRWD1 KCTD13 DPYSL4 CIRSR KCNJ4 PPIP5K2 AP3B2 SLC25A24 SERPINI2 IPO4 ZNF563 GBP2 GRIPAP1
TMEM150A PRKN RAPGEF3 PBX2 EPC2 VPS13D HSD17B4 HSD17B11 C8orf76 L3HYPDH TMEM177 CACNG2 GNG12 PGAP6 APLP1 SRRM3 ABCA13 MPP3 GAR1 SLX4 LRRC69 PRKAA2 RANBP6 KLK6 DHX33
SERPINE2 RCBTB2 RICTOR MRPS33 AQP3 CCBE1 TIMM22 NDUFAF3 RNF145 TOB1 SH2B2 SPECC1 PMPCA ST6GALNAC5 C1orf122 MRPL45 CMTM6 PRKACA GFPT2 ENHO PSME3 FBXW8 CNOT4 TBP PLAUR
ZNF749 LIG4 TPPP3 CD164 NMRAL1 SELENOK SDF2 MED28 MPI HNRNPM TRIP10 HEATR1 PTPN2 MOXD1 SV2B BTBD16 NYNRIN PAK1IP1 GCLM CLPX SLC17A5 SPEF1 ARPIN SLCO2B1 KPNB1
KCTD1 OPALIN MEAK7 STMN2 CCDC30 PABPC1 UBA3 VPS37D GTF3A EFHC2 SORBS1 SEZ6L NSG2 PCM1 RSPH9 TMEM8B PPP6R2 EPAS1 SEMA4C CLSTN1 BRD10 VIP ACSL6 CABP7 ECPAS
ICE2 THBS1 PLXND1 MRI1 DNAJB4 COQ3 UBALD2 UTP15 POLR1A SEMA6B ZNF346 RASGEF1A PUM2 FGFR2 USP42 IFT52 ILF3 MED13 CLIP2 ZBTB4 INSYN1 SLC38A2 TAF4B TMEM259 RPL13A
PLEKHA5 RIOK1 CTSL VSIR FKBP4 ESM1 CCDC106 APC2 NMNAT3 CYSLTR2 BMI1 ABCA3 TYW3 PAQR8 MAGEE1 FOSL2 ZNF138 TANK ADARB2 RANBP9 SUDS3 ISCA2 RNF114 PDE8B TARBP1
CTSK DLX1 NOP56 CEP192 FEM1B LLGL1 ENSA RABAC1 CCDC134 NTAN1 HMGCS2 ST8SIA5 ADTRP CA2 ZNF460 CARHSP1 IRAG2 COA6 CIAO3 STRIP2 CLASRP TMEM192 ANKRD26 MDM2 H2BC7
ABL2 ITGAE CDH20 REL MXRA7 ARL4D FAM110B GOLPH3 CACNA2D3 POLR2H GAD1 USP17L2 BCAS2 MT1X SMYD3 SERPINB8 GSTT1 GNPDA1 FAM78A FAM13B GPR75 KBTBD4 CC2D1B ABCA1 AGFG1
PNPLA3 KIAA1586 ZNF37A CADM3 PLEKHF2 PDLIM7 FXYD5 ZNF624 PRKCE SLC6A9 ZBTB22 CLPB CH25H CENPQ MNDA USP33 CABLES1 SLC37A3 PIK3CA AGO4 HELQ SFSWAP TLE5 TMEM258 C19orf53
HAUS3 TASOR2 RSAD2 AKR1C2 NDUFAF2 STPG1 AREL1 KCNK2 GINM1 SEMA3E HECTD4 SCMH1 SIRPB1 FAM171B RASSF3 CELF6 MTPN WAC USP16 DSEL ENPP6 SEPHS1 SIGLEC10 COL9A3 PNISR
ERGIC3 IRX3 TASOR CCDC25 USP32 ING2 SRC DDX21 TMED1 FKTN ATPAF2 FSTL3 VAMP5 ABL1 ADK TIAM2 YBX1 CREB3L2 CABYR CDO1 LAIR1 NHERF2 NUP160 RGN RBM47
FAT1 STRADB ABRAXAS1 ITGB1 PRKAR1B HLA-DQA1 SCD5 RGL4 EXOSC7 CPLANE2 CCNT1 PPIA EMILIN2 H2AC6 NAGA FSTL4 KLHL8 TMEM70 HTR1F TTC29 SCRN3 UBQLN4 ING3 FBLN2 CPT1B
NIBAN2 BRWD3 NHSL1 RAB3IP SERAC1 PPL CUL3 ANKRD35 PAFAH1B2 PDE3B ZNF835 NIM1K TRIP6 SIRT3 ERAP2 LRTM2 MLEC F7 MRPS28 PPP5C ZNF284 ZBTB5 CYP2C19 DBNDD1 TESK2
FNDC3B GTF3C6 LARP4 LIN7C GRAMD2A ELAVL2 MIB1 FKBPL SLBP AC115618 SIRT2 HOOK1 TRHR DOCK4 RAB5A WNT7B CCDC144A HLA-DPA1 PDCL TMEM179B GTF3C5 ATP5F1E DLG3 GPN2 C18orf54
SNRPF PTGES AGTRAP TTC7A PPP4R3A MBNL2 ANKRD13C-DT TMEM38B LY96 C19orf12 MCM8 RGS10 FGF1 CRAMP1 SMAP2 MMP19 R3HDM2 KCNA6 VSNL1 ZFY NDN EPHB3 FGD6 SNAP23 TXNL1
SPATA24 PRKX KCNIP2 MVK GPR161 APMAP CIAO2A ZNF76 KCNIP1 ZNF575 TUT7 ZNF532 GKAP1 F8A2 LIMK1 HOMER2 GOPC ZNF462 MTURN NDUFA2 EFCAB14 TTYH3 ZNF177 E2F6 DHX40
NANS RALGPS2 NELFB PLEKHB2 DLX6 CERS1 OSGIN2 P2RY6 TNFRSF6B PTPRCAP URM1 SLC16A1 SAMD8 GPBP1 MYO5B MYBBP1A LIPA VASH1 ENDOD1 SAPCD2 IFI6 HEMK2 APH1B ACTL6B ECHDC2
TNFRSF10B EDF1 SLC41A2 PLPPR1 CCDC170 PC SPHK2 MAPK8IP1 CHIC1 CYB5R5 PARL FKBP8 IK REEP2 RELL1 MRPS27 MGME1 TTLL9 CALU BATF3 MRPL15 SEC23IP EGFL7 PLEKHM3 FAM124A
LYPLAL1 FAM78B OTUD5 ORC4 HRCT1 KCNMB4 NFYC TMA7 ARHGEF6 RPE65 OLFM3 AVPI1 MLH3 ZNF594 BLTP3B DPP6 EIF3G NDRG1 DIPK1C TAMALIN IFT122 EIF4B HSF4 DUSP5 ZNF529
ZC3H7B YJU2B FAAP24 ZNF623 PRRT1 SRSF12 HRH2 PAWR THAP6 CAB39L ZNF778 FREM3 CEP19 ABCA2 MAPK1IP1L C12orf76 STOX2 PPIL6 SP4 SOX4 MAP2K3 ELMOD3 PREB MAP6D1 PHF10
STK36 ST6GAL1 PCMTD2 USP18 LIPG HBQ1 ZNF507 ITPRID1 SELE BCO2 NKIRAS1 FHIT THEM5 WWC2 ADRA1D SLC25A17 HSBP1 BRF1 ATG4C WIZ NOVA2 KLF5 CDK8 ANKRD42 CRYZL1
FRAT2 MOV10 POLR3H NPHP3 CELF5 TRIM33 PIM2 CLDN12 CLP1 NRBP2 CALCOCO2 SCARA3 FOXO3 FYTTD1 PIPOX ANKRD16 RFXAP ELMOD2 SPINK4 FAM216B PCNX2 ZNF141 CCND1 H4C2 LAMTOR1
PPP1R2 RAD23A ARPC5L TUBB4B CCT8 HNRNPH3 TM2D1 MAPK12 DISP1 TSPAN33 SARS2 CMTM1 GMNN SMIM15 H2BC21 CWF19L1 GNAZ TTC9 MRPL32 FAM241A BRINP2 PRPF19 STX4 ARVCF STRN3
HCRTR2 COMMD1 STRN SYCN PARP8 TMX2 DMKN CHST6 MAP1LC3B2 ABHD13 CCNL2 IFT74 STK32C OTOL1 ASMTL ATP6V0B NAXD ZNF233 SNTB1 CASP7 TBKBP1 ANKRD52 SLC2A4 ATAD3A FN3KRP
SELENOM MLXIPL BCAS3 TMED5 IRF2BP2 PHKG2 RAB2A CBY1 TBC1D1 HSD17B10 PPM1G ZNF772 GPX4 CAMK1 CCAR1 KMT5B ARHGAP12 MIER2 PHYH HLA-F PPFIA4 IQCB1 NGEF VIPR1 RBBP7
SERPINA3 CYP11A1 FIP1L1 LAMTOR5 ITGAV PPP1R8 TAF1B MEF2D PPME1 RLF KIAA1143 SLC6A11 CAT SYK KRR1 ADGRB1 IPO9 NWD2 PEG3 WEE1 ZNF776 SCGB1D2 MGARP TRIM9 AAGAB
API5 TOB2 MTA1 H2BC8 SELENOT MYBL2 PRSS12 RIPOR2 ZBTB40 RIMOC1 PTH1R BICD2 FAM135A USP4 AGPS DNA2 ELK3 ZMYM2 VN1R1 NWD1 DUSP8 TSC22D2 ANAPC7 HAMP SETD2
ZNF382 PUS7 NIPAL4 LRP1 SLITRK5 FBXO41 RPA3 MEIS2 MANEA GRIK2 DSN1 UBL7 CAPN12 POLR3GL CD33 BASP1 HERPUD1 ZNF697 PRSS23 CANT1 TP53INP2 UNG TXNL4B IGFN1 ZNF580
SV2A LIMK2 MYH15 ECI2 DOK3 RAB20 USP49 TMCO1 TMEM86B SZT2 BTG2 EIF6 ARHGAP44 SUCLG2 AZI2 RAB32 TBL1XR1 RBM26 ATXN7L3 ALDH3A2 ATP6V1F ANKRD30BL ATOH7 UBD TAFA2
ACYP1 ANKRD13B PROS1 CYSTM1 FOXA3 WDR82 LIN54 POFUT3 YWHAZ CYP19A1 ROGDI OTULIN ZNF160 TBX15 TAFA1 FAM13A BRD9 KCNA2 WNT4 ARL2BP SPATA31G1 KIF9 MRPS15 GLRA3 RPRD2
GNPTG WNT16 POLG MIR9-1HG P4HA1 TAF15 QPRT GATD3 SLC7A6OS TXNDC9 SMAGP COL14A1 PLEKHM2 CNOT11 SINHCAF SNAP25 ACOT9 PDIK1L MED12L MB21D2 SMARCA1 ARHGEF38 DDX56 TNFRSF1A CUTA
NELL1 HHIP GTF3C1 TIGD1 NPM2 HPS1 PIEZO1 DGLUCY CABCOCO1 CEP41 LY6E ETV7 GMEB1 TMEM54 EIF3L SNRNP200 NAP1L1 ERGIC1 TSPAN6 WASHC2A TDRD7 RARRES2 INMT PDCD4 TTC3
ATP11C RBCK1 TMEM219 PDCD10 HMGA1 FBXO10 NCDN C11orf68 NECAP1 SLC20A2 SELENBP1 RPS4Y1 GGA2 ZNF717 MAP1A ZNF212 HCN1 LPAR5 MGMT GTSF1L CDC37L1 KCNF1 NCEH1 CHML ZNF582
MFSD2B B3GALT2 AP1G1 GPIHBP1 CCER1 TREM2 LAMB2 SPATA2L SLC8A2 SLC31A1 ZNF7 RBM7 KLHL1 FAM187A ANKRD31 SPTLC2 RASL10B RAD51D ERI1 PDGFC CCL8 PIP5K1C ZFP2 ITGA7 JAK3
